ferric triacetylfusarinine C import into cell
Aspergillus nidulans FGSC A4, Gene Ontology annotations

The directed movement of ferric triacetylfusarinine C into, out of or within a cell, or between cells, by means of some agent such as a transporter or pore.

Identifier: GO:0015686
Parent terms: is a siderophore-iron import into cell; is a nitrogen compound transport
Aspect: biological process
Evidence codes: IDA direct assay

Genes annotated directly (1):
- mirB (protein mirB): acts upstream of or within, IDA PMID:12487628
